Organism: Homo sapiens
Source: KEA3, The Kinase Library library
Content: substrates predicted from peptide-array kinase motifs

Predicted substrates (786):
KIF23, CDCA2, SLIRP, RNF222, TCF20, PRKD2, VIPR1, PARD6G, MORC3, MYD88, PPP1R16B, MAP9, MDH1, SCRIB, CDC42EP4, PTPN13, PRKDC, ARHGEF2, KCNK2, AEBP2, ITGB1BP1, RNF111, PRKCA, CPAP, MYOM1,
KATNIP, DHX38, BAIAP2L2, LRFN4, SETD1A, SELENON, CDC25A, CEP170, RBM14, MAP2, PARP10, TBC1D5, OBSCN, ATRX, TNNI3, TFRC, IRAG2, MAP4, CDK18, ESR2, ARHGEF17, BOK, WNK2, BCL2L11, SCAF11,
LIMK2, WNK4, MAST3, PPP1R3A, SYNE1, SMARCA4, BCR, SPECC1L, CEP128, MYBPC3, KLC2, NSD3, QARS1, BAIAP2, KIF14, IRF2BP2, P2RY2, PHF14, PRICKLE3, NF1, FMNL3, TTC39B, SLC43A2, HELLS, CCDC88B,
SHROOM2, UVRAG, DENND4A, PDE3B, INF2, GEM, RAB11FIP5, LIN9, STX18, MAP7D1, PPIP5K2, IGF2R, SH3RF3, LTBP2, PFAS, POLR3C, FAM110A, AURKC, RSBN1, PKP4, LRCH2, PYGM, CAAP1, MISP3, DOCK8,
MARK3, MAP4K2, KDM4A, ASH1L, ARHGAP9, SYN1, PLEKHG3, PYGB, DMXL1, MYO5B, PPM1H, FRA10AC1, HUWE1, CTAG1A, NFATC4, SLC9A3, CTNNB1, NUSAP1, ALKBH5, ERRFI1, NEK4, GUCA1B, SRCAP, CTAG1B, WDR43,
DNPEP, FRMD6, RGS18, PRKCQ, PAK5, SLX9, FOSL2, MLXIPL, KMT2B, KNL1, KCNJ2, THEMIS2, IL1A, PLEKHG1, EFR3B, SGPP1, SYNPO, CCM2L, DSN1, CHERP, RGS3, MITF, UNKL, DAPK3, KCNN2,
FAM53C, RBM15, MAPKAP1, MICALL1, KATNA1, EPN2, CCDC88A, KDM5A, RXRA, CASP9, SYTL1, ZNF337, TMEM94, PKP1, CAD, FAM47A, DENND5A, CLDN23, NAA38, CEP131, IMPDH2, TRIM32, LARP4, KIF2C, KIF13A,
REM2, MACF1, DENND1A, RAPH1, DENND4C, CAPN2, SETD5, CDK13, TMEM217, NXF1, GRIP2, UBR1, FCHSD2, RNF217, PKP3, CDCA8, IRS2, STK32C, MARK2, MARK4, CAPN15, AQP2, FRS2, PLCG2, SUCO,
CNOT12, TESK2, CDK14, MYO5A, WDFY3, IRF2BPL, CPSF1, DGKZ, RAPGEF1, CFTR, ARHGAP30, TP53, CORO7, AKAP17A, NSD2, KCNH2, TBC1D30, USP13, REM1, NEK9, CTNND2, ADRB2, HECTD1, WWC3, FRMD4B,
DNTTIP1, SETD2, RAPGEF2, PLK1, RIPOR2, ARHGAP20, RIN2, PPL, RBSN, LINS1, GTF3C2, SIPA1, HSPB6, RASGRP2, FRMPD3, ARHGAP21, PAWR, PCNX1, CAPN1, PARP8, NELFE, PLCL1, NDC80, ABCA1, MEPCE,
PKD1, YY1, GMIP, PXN, RAP1GAP, SLC27A3, PLCL2, SGO1, CCDC120, BRWD1, PAK6, TOR4A, RIF1, UNC45A, SSH3, CDC25B, ATP2B1, CCNY, RIPK3, MYBL1, MSANTD4, KIF7, IER2, PRKD3, DENND6A,
PFKFB2, STK11IP, NHSL3, LRRFIP2, PPP1R10, ARHGAP23, TICAM2, ABLIM3, PBRM1, PROM2, HSD17B11, NOB1, DEPDC5, CLK3, NKD2, MVD, AKNA, CXCR5, MORC2, TJP1, TSPYL2, MAP1B, CARMIL2, AGAP2, SAMSN1,
ZC3H11A, MAP3K7, ARHGEF18, CRACD, ATP1A1, DENND5B, GIT2, STXBP5L, CLASP1, TRIT1, KMT2C, PPP1R12C, OSBPL5, LAMTOR4, FEZ2, CCDC88C, TANC2, MCM9, PIK3C2B, P3H3, FRY, KAT5, GPHN, ZNF692, NES,
RASSF1, HEXIM2, RRAD, MYLK2, KCNK9, RGS10, GNA12, PYGO2, ATAD2, WNK1, PITPNM1, CPEB3, KCNJ16, SLF2, LARP1, PPP1R13B, IMMT, TP53BP1, CHMP4C, PKLR, PIMREG, CHKB, KCNAB1, TBKBP1, ARHGAP17,
KLHL3, SPAST, TP53BP2, PLEKHA6, PYGL, VTN, TBX15, DOCK7, ARAP1, CAST, MYCT1, PHC2, NOL8, CACNA1C, NUP133, CHCHD3, PRPF38B, ANKRD34A, LURAP1, SOX9, ATXN1, POU2F3, RALGPS2, PPIP5K1, MAST1,
GRK7, RNF157, NIBAN1, INCENP, ALPK3, PRDX5, ESR1, DEPTOR, TNFRSF11A, KDM3B, FHOD3, SLC14A2, KRTCAP3, ARHGEF16, GRN, CBFA2T3, SPIN1, SUPT6H, TTC7A, MYO1E, UBR5, EI24, GABRB3, PLEK, SALL3,
SASH1, MCUB, ZMYM4, ADGRG7, TEX2, MAP4K1, CBX3, NBEAL2, ANK3, PIGB, KCNAB2, BIN2, GOLGA3, TFEB, ACTL8, KIF11, STIM2, TXNRD3, ATR, PTPRG, KIT, ZC3H11B, MYBBP1A, GLI2, IRS1,
LLGL2, DUOX1, SCAF1, NCF1, PABIR1, PDE1C, ZFC3H1, SRRM1, RGCC, KLC3, FAM131B, SLC8B1, FARP1, LMO7, MYO1F, CDC27, OXR1, TFE3, BAZ1A, SRSF2, PDE4D, GLI1, CTDSPL2, WDR81, L3MBTL3,
TNS1, PLPP7, ARPC2, LRRFIP1, CCDC80, MUC16, RPL34, DPP8, GRID2IP, GRIP1, HBP1, RBM8A, RASSF8, HERC1, PTGER4, PLEKHA3, CEP295, SHROOM3, DOCK5, GALK1, ARHGEF7, NFATC2, SPICE1, LRRC47, PALB2,
MDC1, BLTP1, BORCS6, HSPB8, WDR46, RSF1, ZBTB44, PRP4K, GLCCI1, EDC4, TUSC2, ZC3HAV1, HMGB1, BRPF1, EPS8L2, PRKAG2, TIAM2, PLIN5, TRA2B, DAP3, MAP1LC3A, KCTD15, SECISBP2L, BOD1L1, HEPH,
SRRM2, ZNF318, MYO1C, JMY, SHKBP1, HIVEP1, RHBDF2, KIAA1671, PLEC, SPN, DDA1, EPB41L2, DOT1L, RPTOR, SP100, BAHD1, RASIP1, DENND2C, STAR, BCAR3, MARK1, PRR33, SUN2, RIPK4, GLI3,
IRAG1, BRWD3, SPTBN1, TENT2, SQSTM1, SYN2, PHLDB1, ZFP36L1, NUP93, SLC6A15, BICDL2, CGNL1, SLC66A2, PRKAR2A, MS4A1, MTMR14, ILDR1, PRKAR2B, PPP1R12A, KIF2A, MIDEAS, PKD2, SLITRK4, ANO1, POU2F1,
USP6NL, ATF7, KDM2B, PCNT, RNF19A, SACK1B, MAP4K3, DDX23, UBE2O, ZNF212, OSBPL3, ARSB, SRBD1, ZCCHC17, SH3PXD2A, RBM15B, PLEKHG2, SRSF10, SMARCB1, DRD2, SHANK2, TRPV4, ANKRD33B, CRYBG3, SMCHD1,
MYO3A, GPR15, SYNPO2, GAB3, EIF4G1, TGFB1I1, XIRP2, CLIP4, RAD54B, MKI67, CDR2L, MED14, PLEKHF2, TKFC, SH2D3C, ZNF687, HDAC1, BDP1, PLEKHA5, PTPDC1, MLIP, TAGAP, TH, GAS7, SEPTIN1,
MTSS2, RPS6, ARID3A, CXADR, ZFP91, GFAP, EPB41, POU3F2, SPAG1, DEPDC1B, DSP, WASF2, TRIM22, PGAM1, MYO10, RGL3, SCARF1, KIF4A, NOX5, SCYL2, ELFN2, PGAM4, ASPHD1, KSR2, DUSP11,
PELI1, PHF3, SRSF12, RAPGEF6, NIFK, GRHL1, MAST2, SH3BP1, PML, SAPCD2, SBSPON, HPS5, HDAC8, TRA2A, PDE3A, CASKIN1, TBXA2R, ECT2, PIGX, SF3B1, HMGB2, ATF7-NPFF, PPP1R12B, TP73, CARD11,
SYN3, AKAP13, MYO7B, CCR7, LIMK1, RERE, NUMA1, CASKIN2, RASAL3, ADD1, LYAR, STK11, YJU2B, PRKD1, FBXO22, ATOSB, GRIN1, GOLGB1, RAD54L, GPR161, NET1, DOCK2, MCTP2, YWHAB, RREB1,
MPIG6B, SACK1E, SH3RF1, AURKA, CCDC86, HEATR3, RNF223, NDEL1, PROSER2, RALA, GSK3A, YWHAZ, CDK17, ANKRD34B, TP53RK, ALS2, TERF2IP, JMJD6, TRPS1, ARID4A, LRP1, FAF1, SON, SCLT1, HP1BP3,
AREL1, MAP7D3, NUP98, PRR5, AURKB, ZHX3, CDC42BPA, SLA2, MTMR10, NFIX, NCAPH, DLG5, ITPRID2, RHBDF1, ADGRG1, LTF, SRCIN1, YWHAG, KMT2A, CUX1, SIK1, FMNL2, DMXL2, SACK1H, HTT,
KIAA1217, CDCA7, ATF3, RIPOR1, MEX3D, TRAK1, MCM5, SETX, ARHGAP11A, TCF3, FRYL, PDE7B, STRADA, SACK1G, ARHGEF26, RASGRF1, GJD2, KCNK3, YY2, LIMCH1, GTF3C1, PHETA1, EVI2B, KCNJ13, MAP7,
DENND3, CREBZF, POLR1E, HEG1, TWIST1, RUNDC3A, TTN, RNF31, GATA3, MSH6, ZNF787, PLIN1, PCLO, NAV1, CPEB4, PPHLN1, ZFP42, FNIP1, CARM1, KIF13B, RGL2, PANK2, EXPH5, MPRIP, NIN,
EPSTI1, PABIR2, PRICKLE2, WDR13, PAK4, WDR62, SPEG, MAP3K2, RASAL2, GPATCH8, CDK12

Kinase: PAK4 (p21 (RAC1) activated kinase 4)
